Organism: Homo sapiens
Source: ChEA3 tissue library, osteoblast
Content: genes co-expressed with the factor in samples of this tissue

Co-expressed genes (300):
FNIP1, DNM1P47, INSR, ZNF407, TNRC6B, RELL1, LRRC37A15P, H2AC7, NEK10, DIAPH2, PTPRS, BMP2K, SLC4A7, PCDHGB9P, PIAS2, RP5-916O11.3, RTL1, SLC35F6, SNRPGP18, INSIG1, RP11-307N16.6, CATSPERT, YBX1P3, H2BC4, RP11-5N19.3,
CHCHD4P5, MTRNR2L1, AC004945.1, STON2, HLA-Z, RP4-777G9.1, RP11-410C4.2, ELOBP4, RAB37, RP11-81B10.2, HSBP1P1, AC016549.1, H4C4, TRIM17, BLID, AC007790.4, CTD-2008O4.1, PRR13P1, TAS2R9, BIRC6, GPR22, EML2, SPATA31G1, SMG1P3, RP11-277I20.2,
MGA, MTRNR2L8, MARK2P8, RPL36AP48, DDX18P5, KCNJ13, ZNF460, BMS1P22, OR7E13P, KATNBL1P2, MTRNR2L10, RP11-176H8.1, NFU1P2, TRAPPC2P2, UHRF2P1, AC005086.3, MRPL37P1, RBM15, RP11-666A8.11, SLC25A47P1, HLA-DPB2, CTB-159G17.4, CTC-527H23.1, FRRS1, H4C5,
KPNA6, HAPSTR1, RP11-16E23.4, ILF2P1, RIMBP3C, DYNC2H1, RP1-102G20.4, H4C2, SMG1P1, KRT8P46, KCND2, H2AC15, H2AC20, SNX2P2, SMG1P4, SEPTIN7P6, RP11-124L9.1, RPS3AP42, AP000857.2, TXLNA, H2AC21, PRH2, PELI2, FMO3, FAM204CP,
RP11-8L18.3, RP13-461N9.2, RP11-21M7.2, PLCG2, RP11-470B22.1, OR3D1P, RPS26P5, PSMD10P1, AC083875.2, OR7E2P, RP11-3K24.3, OMG, PCDHGB8P, RPS16P5, CTB-20D2.1, TMEM14EP, RP11-272L13.2, APOBEC4, RP11-454F8.2, RPL3P6, SUMO2P14, RP11-631M6.3, RP11-231N9.1, POMK, ERBIN,
AC007327.6, ZNF557, RP1-34B20.21, AL358113.1, TENM4, MKRN5P, TRAJ5, AMFR, ZBED6, RP11-687F6.4, RP11-351O1.4, RP11-154D3.1, H1-5, RSU1P3, CFL1P3, RP11-170N16.2, H2BC3, AC074375.1, RAP2B, RP11-397P13.6, EIF4E2P1, H2AC4, RP11-420B22.2, AC093084.1, LETM1,
RP11-272L13.4, H4C6, LIFR, MLH3, RP3-453I5.2, GPR18, PCNAP1, TAS2R30, H4C16, APLF, RP11-532F6.2, H1-4, AP004290.1, GPR137C, RPL17P17, ABCC4, RP11-19G24.2, TOR1AIP2, MTRNR2L13, RP11-201O14.1, RPL18P10, MTSS1, RP11-613M10.8, AC004076.9, LPIN1,
PHB1P2, ZNF442, RP11-673D15.7, H2BC21, MTRNR2L12, RNF169, DYRK1A, ZNF490, HERC1, LARP4P, CEP295NL, B3GAT1, RP11-71C5.2, TNPO1P1, TBCAP2, RP11-393I2.2, RP11-17G11.1, TATDN1P1, DIP2C-AS1, ACOX1, VPS13C, GUSBP9, SRMP2, HSPD1P11, RP1-27C22.1,
TULP4, RP11-1264N5.1, COX6CP15, KRT8P44, NAV3, ANKRD30BL, AC000367.1, CCDC7, RP11-680G24.4, TRPS1, KANSL1, SHOC1, RP11-320P11.1, RALGAPA1P1, EVC2, RC3H1, KRT18P12, ACSM5, RP11-680L20.1, H2BC13, KLHL24, VNN3P, IL7, NBAS, EVI2A,
CSPG4P10, RP11-144O23.22, RP11-768G7.1, INSYN2A, IPO8P1, ABCA1, USP32, OR52D1, PNPT1P1, RP11-1J11.1, AIMP1P1, ZBTB20, KRT18P31, DAOA, RLIMP1, MAPK9, RP11-737O24.3, MTRNR2L6, RP11-430H12.2, ZSWIM1, RP11-795J1.2, ANAPC10P1, RPL9P16, GDAP2, COX6CP14,
PPP1R17, AP000769.1, IGHV2-5, RP11-108A14.2, RP11-445J14.1, H4C3, AP004289.2, BTBD18, RP11-2J18.1, RP11-525G12.1, BTBD9, PM20D1, KCNRG, H2BC10, DSEL, TAS1R3, GS1-115G20.2, FAM133CP, AC003989.3, AC005042.2, DPYSL2, IGKV1-5, MTND4P32, FBXW7, RPL31P20,
AC121251.1, EIF1AD, DNAJC19P8, LRIG2, UBR5, ZNF805, RPL12P20, DUTP7, RP11-296O14.2, RP11-43D4.2, BMS1P7, MAGI2, RP11-420K10.1, RP4-728D4.3, RPL26P9, PTPN14, UBE2FP2, ZNF121, LONRF2P1, H2AC12, TMEM33, ASAH2B, TAS2R8, CSPG4P11, SENP5

Transcription factor: RREB1 (ras responsive element binding protein 1)
